congenital myasthenic syndrome 16
Homo sapiens, Alliance of Genome Resources disease annotations

A congenital myasthenic syndrome that has material basis in heterozygous or homozygous mutation in the SCN4A gene on chromosome 17q23.

Identifier: DOID:0110682
Synonyms: CMS16; congenital myasthenic syndrome, acetazolamide-responsive; myasthenic syndrome due to mutation in SCN4A
Parent terms: is a autosomal recessive disease; is a congenital myasthenic syndrome
Evidence codes: IAGP association of genotype and phenotype

Associated genes (1):
- SCN4A (sodium voltage-gated channel alpha subunit 4): implicated, IAGP
